Organism: Homo sapiens
Source: ChEA3 tissue library, pancreas
Content: genes co-expressed with the factor in samples of this tissue

Co-expressed genes (300):
HLA-F, HLA-A, HLA-B, HLA-C, PSMB9, MX1, IFI35, IRF9, HLA-E, HLA-J, IRF7, PSMB10, OAS1, CLTB, BATF2, DHX58, PARP12, ZNFX1, SHFL, HELZ2, LGALS9, SLC15A3, PARP9, IRF1, FLOT1,
TREX1, HCG4P11, SAMD9L, TRADD, TAPBP, IL4I1, RASSF7, ISG15, TSC22D4, GET4, POLD4, RNF126, PML, PPP1R35, NT5C, ZNF524, DBNDD2, CD82, CIMAP1B, HLA-K, IFI6, SCO2, CMPK2, HLA-H, IFI44,
LGALS3BP, HSH2D, DPP7, PARP14, BCL3, AGPAT2, TRIM15, SLX1A, MX2, LFNG, RAB4B, RTP4, DEDD2, TYMP, NLRC5, MUC3A, TMUB1, LPCAT4, SHARPIN, ANKRD29, LY6E, CD74, ADAM8, CYSTM1, ACHE,
SLC35C1, CBLC, BCAS1, CLDN14, PNPLA2, LRCH4, FAM3A, OAS3, CD14, IL15RA, ASPHD1, CRIP2, RAC1, TNFSF13, CAVIN3, RNPEPL1, YPEL3, NAPRT, MGLL, SAMD9, ALDH3B1, SDR16C5, OGFR, RELB, NPDC1,
TRIM26, TLDC2, NR1I2, TSPAN1, GRK2, PARP10, AC073410.1, SLC37A1, ARFRP1, FBP1, CTD-2377D24.2, IL2RG, HLA-DRB1, ABHD11, TMEM175, SP110, GSDMD, HCG27, CDSN, PTK6, UBE2L6, RASSF1, PNKD, TAPBPL, SYNGR2,
ADAP1, GFUS, RRAS, SACK1E, IFIT3, PPP2R5B, IQCE, DOHH, MVP, ASL, APOBR, ANXA11, PKP3, RAB24, IFI27, ITGB2, TMEM54, CTSE, SP100, TFF1, RARA, OAS2, IFI30, ZNF580, TNFRSF12A,
PSMB8, TAP1, TRIM14, JUNB, ZGPAT, CST3, SMPD3, COMTD1, TRIM56, GRN, MTG2, EFHD2, CNKSR1, TMEM222, CH17-13I23.3, CHIT1, MAP1LC3A, TMPRSS3, CHMP6, RELL2, CCDC187, ZFPL1, UNC13D, ZNF600, TSEN54,
ZC3H3, NAA60, SAP25, FOXQ1, PRKD2, SERTAD1, PSORS1C1, CAPG, B3GALT4, SIRT7, PPDPF, EXOC3L4, SPDEF, TREM2, MAPK3, EHBP1L1, FUT3, SPSB3, NR1H2, ACY3, CCDC61, CLDN15, ELF3, OR10V3P, MYO15B,
TMEM238, NFKB2, HPS1, PRKRIP1, POU5F1, INF2, SCRN2, R3HDM4, CTDSP1, MARK2, CRACDL, ADPRS, FBXW5, SLC44A4, ALOX5, MYD88, TJP3, ICAM2, NFKBIE, STXBP2, LMNTD2, CH17-472G23.2, STARD10, MISP, CDRT15P14,
MYH14, CDC42EP5, MICALL2, LRRC56, OR5D18, MOB2, RP11-599B13.6, ECI1, UNC93B1, CWC25, PROB1, IFI44L, DTX2, LSR, PTGES2, FAM89B, PSME2, INAFM1, ZDHHC12, HCG4B, RP11-120K18.3, ARHGAP27, NFKBID, TESC, CARD11,
SLC12A9, ELMO3, GDPD3, MUC1, UCN, STING1, ADAT3, B3GNT8, SMIM22, COPE, PCYT2, HLA-DMA, SCAND1, IL1R2, CHMP1A, KRTCAP3, SLC25A1, ZBP1, RUFY4, GNPTG, RP11-848P1.7, ZBTB7A, AC016577.1, XAF1, TFEB,
RHBDF2, PAXX, CD151, ITPKA, VSIG2, DNM2, LIME1, PEX16, E4F1, CAPN5, IFIT1, SAMD10, CCS, LGALS4, LTK, TRAF2, TBX6, DGKZ, PSME1, XRCC1, SSBP4, ZNF205, SELENOW, CTD-2165H16.3, PSCA

Transcription factor: ETV7 (ETS variant transcription factor 7)
